Transcription factor: NFYA (nuclear transcription factor Y subunit alpha)
Species: Homo sapiens
Database: ChEA3 tissue library, prostate
Content: genes co-expressed with the factor in samples of this tissue

Co-expressed genes (300):
UBTD2, HNRNPH2, SLC9A6, XRN2, ZNF184, CHMP7, YWHAZ, FAM199X, KDM1B, VN1R108P, UBE2A, FBXW11, CASK, WDR44, PRRC1, RCOR1, RANBP6, GBE1, UBQLN2, DERL1, ARL6IP1, ACTR8, ZBTB5, VAMP7, PAK2,
HTATSF1, BBS7, FAM220A, VPS37A, UBP1, PDCD6IP, GSK3B, PEX19, NKRF, WASF1, ZXDB, TWSG1, HSDL1, CNOT8, ZNF92, USP38, TFG, OSGIN2, KLHL9, OXSR1, MTM1, ZBED8L, CCDC126, SCYL2, MBOAT7,
CDKN2D, JADE3, NCOA5, XPR1, ERMP1, MEX3C, NCBP2, CMAS, PHF6, FIG4, RAD21, UBE2H, TAF9B, CLDND1, ZNF664, UBE2Z, RTN3, UBQLN1, CBX1, MIER3, VEZT, RINT1, RPAP3, FAM3C, FAF2,
ZBTB33, ADNP2, ACTR2, SUCO, BBS10, GABPA, DCAF12, ATP6V1A, ZBTB6, LAMP2, IARS2, TOMM34, MTFR1, ZNF41, SPAST, AP3M2, ZFP1, POLR2B, NOMO1, TAF7, PRDM4, IGLV5-52, ATG4A, PSMD10, PARP4,
PIP4K2C, NSF, HDAC2, GNA13, RMP64, MMGT1, ZUP1, SYNJ1, EXD2, HPS3, RP2, TWF1, VPS26A, STRAP, HSF2, RAB10, NAA50, DHX40, SLC25A14, MINPP1, GZF1, ZNF823, XPO7, AP2B1, PRPS1P2,
POLR3F, CUL4B, SIRT1, ABHD17B, PNPLA8, SPIN1, GET1, RAB14, YTHDF1, CLTC, RFPL4A, ZC2HC1A, DNAJA1, GNAS, COPB1, PGM2, GTF2E2, SERINC3, NXT2, TBC1D23, GNS, DESI2, INTS2, CCT8, POLR3B,
ZNF212, GCH1, RALA, ATPSCKMT, DSG2, UHMK1, DENR, ANKIB1, LMBRD2, MACIR, ZNF627, TRIM25, MTMR1, ZBTB11, CGGBP1, TVP23C-CDRT4, CLINT1, HMGN1, BPNT2, SLC41A2, DAG1, MARCHF5, CDC50A, PABIR2, UBFD1,
CASP3, SLC6A8, ADAM9, GRB2, WDR82, WASL, RIMOC1, TP53TG3, MKRN2, TMBIM6, C5orf24, C18orf54, OSBPL11, RBM12, TM2D2, TDRP, ATRN, TRPC4AP, CSNK1G3, SEC24B, PLAA, ATP6V1D, EFL1, UBE2G1, SPIN3,
RETSAT, MBTPS2, ATP11C, SUCLA2, FYTTD1, ZBTB2, TMEM63B, ANKMY2, SERINC1, SDCBP, TSG101, EIF4EBP2, H3-3A, RPN2, CSNK2A1, GPR37, SELENOI, RRM2B, SOCS6, FBXO30, CMTM6, ZBTB9, CHMP2B, CAPRIN1, SH3GL2,
TSPAN17, BTBD10, CCNT1, KBTBD3, SMARCA5, EXOC5, SAMTOR, PAPSS1, DYNLT3, ARCN1, TIGD3, ZNF582, CPOX, HARS2, ASB7, ARF3, SNX16, AHCYL2, SRP54, CSTF3, CETN2, DHX9, ZNF304, KAT14, ABHD10,
MGAT5, AC069282.6, CCT2, COPG2, GOLGA7, UTP18, MOSPD1, GRSF1, G3BP2, TNPO3, PDCL, FOCAD, RP11-835E18.4, TMEM9B, ZNF625-ZNF20, DCAF1, SAYSD1, ZXDA, TYW1, EXOC2, KLHDC10, MAPRE1, LANCL1, CCDC47, MED23,
ALAS1, C21orf91, SLC25A39, MMD, HSPA13, YWHAG, UBE3C, ZNF143, PSMB1, AP3M1, UBAP1, CRY1, RNMT, GTF2IP4, NECAP1, HEATR6, PSMD2, ATXN7L3B, MLF1, MANBA, HPRT1, SRPK1, PANX1, ZFP91, TCAIM
